negative regulation of dermatome development
Sus scrofa, Gene Ontology annotations

Any process that decreases the rate, frequency, or extent of the progression of the dermatome over time, from its initial formation to the mature structure. The dermatome is the portion of a somite that will form skin.

Identifier: GO:0061185
Parent terms: is a negative regulation of embryonic development; is a regulation of dermatome development
Regulates: negatively regulates dermatome development
Aspect: biological process
Evidence codes: IEA electronic annotation

Genes annotated directly (1):
- SFRP2 (secreted frizzled related protein 2): involved in, IEA
